Organism: Homo sapiens
Source: Harmonizome dataset GeneRIF Biological Term Annotations
Set type: biological term
Association: gene-biological term associations from literature-supported statements describing functions of genes
Measurement: association by literature curation

Genes (35):
- MMP1 (matrix metallopeptidase 1)
- CPN1 (carboxypeptidase N subunit 1)
- PLAT (plasminogen activator, tissue type)
- PROC (protein C, inactivator of coagulation factors Va and VIIIa)
- F3 (coagulation factor III, tissue factor)
- POSTN (periostin)
- F12 (coagulation factor XII)
- TACR1 (tachykinin receptor 1)
- ITGB3 (integrin subunit beta 3)
- FGL1 (fibrinogen like 1)
- CPB2 (carboxypeptidase B2)
- F10 (coagulation factor X)
- VTN (vitronectin)
- FGA (fibrinogen alpha chain)
- SERPINE1 (serpin family E member 1)
- F13A1 (coagulation factor XIII A chain)
- GJA4 (gap junction protein alpha 4)
- F13B (coagulation factor XIII B chain)
- FGB (fibrinogen beta chain)
- GP1BA (glycoprotein Ib platelet subunit alpha)
- F7 (coagulation factor VII)
- F2 (coagulation factor II, thrombin)
- GAS6 (growth arrest specific 6)
- APOE (apolipoprotein E)
- LPA (lipoprotein(a))
- FGG (fibrinogen gamma chain)
- APOA1 (apolipoprotein A1)
- PRKAA2 (protein kinase AMP-activated catalytic subunit alpha 2)
- ITGA2B (integrin subunit alpha 2b)
- CBL (Cbl proto-oncogene)
- VWF (von Willebrand factor)
- F8 (coagulation factor VIII)
- HLA-G (major histocompatibility complex, class I, G)
- MASP1 (MBL associated serine protease 1)
- TAC1 (tachykinin precursor 1)

Gene list: clot
